Transcription factor: ZNF107 (zinc finger protein 107)
Species: Homo sapiens
Database: ChEA3 tissue library, innate immunity
Content: genes co-expressed with the factor in samples of this tissue

Co-expressed genes (300):
NUP160, LIN9, RP11-175P13.3, DHX9, FAAHP1, RTTN, SLFN13, PIP5K1A, AC005682.6, CENPN, NUP205, NUP153, EXOC2, RFWD3, KARS1, NCBP1, BNIP3P11, CYB5B, GLT1D1, PALB2, RBM45, SIGLEC29P, SF3B3, SIGLEC28P, LMNB1,
ADAR, PRAC2, TRDJ3, NUDCD1, KCNQ5, KIF20B, ONECUT2, HOXB4, GINS1, SAMD9L, XRCC5, DDX20, RPL12P10, CCDC68, IFI16, TRDC, IFITM5, SP110, RINT1, IKZF2, KNTC1, RSBN1L, RP11-551L14.8, RP11-325P15.1, PBK,
TDP1, CLECL1, CIP2A, STIL, TICRR, TDG, RUMY4, GTSF1, SLC15A4, ERLEC1P1, NKD2, SUB1, DTL, SHCBP1, ASPM, SGO2, LCT, CRCP, INTS12, RUMY2, KNL1, ATAD2, BRCA1, TCL1B, BCL2,
TCL1A, TTF2, NSUN2, FAM111B, C9orf43, ZNF705EP, SENP1, CEP55, RP11-599J14.2, KIF14, TMPO, EIF2AK2, NUP107, BEND3P1, BAG2, PRAMENP, MNX1, KPNA2, MPHOSPH9, CCNT1, MCM8, RUMY3, TPD52, TOP2A, BAIAP2L1,
SMARCD1, TIMELESS, POGLUT3, UTP20, RP11-717K11.2, PRDM12, C12orf75, PARPBP, OAS2, ZNF616, HMGN1P8, DGKE, HYLS1, NUF2, KIF2C, SNX18P7, GEN1, HNF1B, MRPS21P9, BRIP1, MNAT1, PAXIP1, RP11-652G5.2, CDCA2, PNPT1,
CTB-2L9.1, KIF4CP, PRSS2, RP11-59H7.1, CABP5, RP11-73M18.11, MTCO1P56, AC013470.8, RP11-640N20.1, EGF, TEX13D, RP11-552J9.1, RP11-348M3.6, OR4K2, CTD-3093B17.2, XTBD1P2, KIZ, RP3-455H14.1, RP11-266L9.3, BUB1, RP11-451O13.1, TARS2, GAS2, IDH3A, PRR11,
AGGF1P10, VN1R42P, RP11-363I22.3, CSE1L, IGLV3-12, PCDHGC5, CTC-505O3.1, IGLV3-1, RP11-804F13.2, RPL17P37, TTK, WDR5B, TRDJ2, MASTL, TRIM62, RP11-38C17.1, ORC1, RP11-401N16.2, PGM5P4, NUDT4B, NUDT4P2, C5orf34, CDC6, RP11-520B13.8, MELK,
HEATR1, B3GALNT2, CCNB1, DMRTC2, HCAR1, NIPA2, WNT10B, CDC25A, KCNS3, RP11-755J8.1, ABCB10, MYBPC2, FAM194C, GPR75, ZNF138, RP11-289I10.2, IRAK4, ADAMTS18, PIK3R4, BAZ1B, FYTTD1, AL356289.1, CPAP, TGS1, DEK,
ARHGAP42, UBE2D3P2, NCOA5, NCAPG2, TRDJ4, RP11-326C3.4, POLQ, GYPE, SMYD5, BORA, NLRP6, APOM, RP11-212P7.1, AURKA, STPG2, RP11-22B23.2, SAMD9, EBAG9, PDLIM1, KIF11, CCT2, MTMR8, SRPK1, NUP155, JADE3,
DNAH12, DNAJC12, WDR70, KRT18P41, RP11-415I12.2, HMMR, DLX1, SPAG5, CDC73, ATMIN, BCL6B, CCDC28A-AS1, FCRLA, GPN3, USP15, RPL13AP23, BRI3BP, PRSS55, NOL10, IST1, PRSS1, CDH17, DNAJC21, SEPTIN6, KLHL3,
DSCAML1, DUX4L19, HAT1, RAD54L, RP3-472M2.2, RP11-167N24.3, CH17-125A10.1, RP11-540B6.3, RP11-114F3.2, HHIPL1, ANAPC1, USP10, ADCY10, RP11-38J22.2, BMS1P7, MED21, DUSP5P1, E2F7, NCMAP, STAMBPL1, RPS24P17, UTP4, KRT42P, UBA52P7, IGHV3-74,
ESPL1, SMC6, RP11-98J23.1, MCM4, EEF1B2P1, NCAPG, TUBA8, DNAJB7, SKA1, SLC25A42, TFDP1, SIX4, ZBED1P1, GMNN, TRANK1, RUBCN, CACNB4, AMBN, POM121L1P, RMI1, TERF1, MTBP, SEL1L3, KIF18A, CUL1
